microRNA set: GO0006477 protein sulfation
Species: Mus musculus
Database: miEAA, miRWalk GO mature

microRNAs (3):
- mmu-miR-324-3p
- mmu-miR-7b-5p
- mmu-miR-340-5p
